Organism: Macaca mulatta
Source: Gene Ontology annotations
Aspect: biological process
Evidence codes: IBA biological aspect of ancestor; IEA electronic annotation

Genes annotated directly (5):
- EFHB (EF-hand domain family member B): involved in, IBA; IEA
- GRAMD2A (GRAM domain containing 2A): involved in, IEA; IBA
- HOMER2 (homer scaffold protein 2): involved in, IBA
- HOMER3 (homer scaffold protein 3): involved in, IBA
- SARAF: involved in, IEA; IBA

Genes annotated directly: involved in, IEA (4):
- HOMER1 (homer scaffold protein 1)
- CASQ1 (calsequestrin 1)
- SLC8B1 (solute carrier family 8 member B1)
- CD84 (CD84 molecule)

GO term: regulation of store-operated calcium entry
Any process that modulates the frequency, rate or extent of store-operated calcium entry.
Identifier: GO:2001256
Synonyms: regulation of capacitative calcium entry; regulation of SOCE; regulation of store-operated calcium import
Parent terms: is a regulation of calcium ion transport
Regulates: regulates store-operated calcium entry
